# negative regulation of toll-like receptor 7 signaling pathway

Organism: Mus musculus
Source: Gene Ontology annotations
Aspect: biological process
Evidence codes: ISO sequence orthology

Any process that stops, prevents, or reduces the frequency, rate, or extent of toll-like receptor 7 signaling pathway.

Genes annotated directly (1):
- Pld4 (phospholipase D family member 4): involved in, ISO

Identifier: GO:0034156
Synonyms: negative regulation of TLR7 signaling pathway; negative regulation of toll-like receptor 7 signalling pathway
Parent terms: is a regulation of toll-like receptor 7 signaling pathway; is a negative regulation of cytoplasmic pattern recognition receptor signaling pathway
Regulates: negatively regulates toll-like receptor 7 signaling pathway
